MP:0009050 dilated proximal convoluted tubules
Mus musculus, Enrichr library MGI Mammalian Phenotype 2017

Set type: genes associated with a phenotype

Genes (19):
- Alms1 (ALMS1, centrosome and basal body associated)
- Nphs1 (nephrosis 1, nephrin)
- Wwtr1 (WW domain containing transcription regulator 1)
- Cdh4 (cadherin 4)
- Pmm2 (phosphomannomutase 2)
- Pkhd1 (polycystic kidney and hepatic disease 1)
- Nek8 (NIMA (never in mitosis gene a)-related expressed kinase 8)
- Kirrel1 (kirre like nephrin family adhesion molecule 1)
- Arhgap35 (Rho GTPase activating protein 35)
- Gadd45a (growth arrest and DNA-damage-inducible 45 alpha)
- Pkd1 (polycystin 1, transient receptor potential channel interacting)
- Invs (inversin)
- Nphs2 (nephrosis 2, podocin)
- Pkd2 (polycystin 2, transient receptor potential cation channel)
- Vegfa (vascular endothelial growth factor A)
- Tfap2b (transcription factor AP-2 beta)
- Tns1 (tensin 1)
- Bcl2 (B cell leukemia/lymphoma 2)
- Ift88 (intraflagellar transport 88)
